Organism: Homo sapiens
Source: Enrichr library PFOCR Pathways 2023
Set type: genes read from a pathway figure of a published paper
Resource: https://pfocr.wikipathways.org/

Genes (15):
CXCL8, HNRNPL, IL2, IL3, IL4, IL5, IL6, IL7, JAK1, MYD88, SET, SIRT1, TLR2, TLR4, TRAF6

Set: PMC6787567 F3
Study: PMC6787567
